ZBED2 (zinc finger BED-type containing 2)
Homo sapiens, ChEA3 tissue library, adipose

Content: genes co-expressed with the factor in samples of this tissue

Co-expressed genes (300):
MTND4P22, MTCO3P7, MTND5P6, PRR23C, OR1S2, RP11-665E10.5, MTCO3P8, OR10D4P, MTND2P8, RP5-908D6.1, MTND4P27, MTND5P17, PABPC1P12, OR7E163P, RP11-568G20.2, OR5M13P, RP11-707M1.1, OR5AZ1P, OPN5, SPATA31D2P, RP11-524L6.4, OR11H2, OR6X1, ZNF733P, MTND5P18,
TXNDC8, OR11H3P, RP11-339A11.1, MTCO1P6, SLITRK3, SNX19P1, BX072566.1, MTCO3P38, WDR87, MTATP6P7, IQCF4P, OR2B8, SNAI1P1, MTND5P24, PGLYRP3, OR7E136P, FKBP4P6, TRAF6P1, KIR3DL1, OR4K12P, OR1S1, MTND4P4, MTND5P13, KRT8P27, BNIP3P3,
OR2M2, OR11K1P, DNAH8, MEPE, MTND2P4, TAS2R16, MTCO1P51, OR7K1P, GALNTL6, AC073072.6, MTCO1P7, HNRNPA1P40, RP11-249L12.1, MTCO3P31, IRF5P1, ZSWIM5P3, KRTAP21-4P, RP11-2G1.2, PATE3, MTATP6P18, R3HDM2P1, RP1-232L22__A.1, OR10D3, PDLIM1P2, OR5AU1,
SSX2B, MTND1P14, AC008565.1, OR2T27, OR10A7, CTD-2089O24.2, GAPDHP34, OR7G3, TCP11X2, OR8H3, TRIM49D2, MTND5P32, KCTD9P6, HSPD1P6, ZNF519P3, RP11-290L7.5, OR52J1P, SLCO1A2, OR8U3, VN1R78P, OR4A14P, HBBP1, ZNF804B, IL36B, MTCO3P20,
RP1-303A1.1, SPATA31D5P, XXBAC-BPG13B8.11, OR4F5, TCP11X3P, RP11-209M4.1, RP11-1217F2.21, SPATA31D1, USP17L22, VWA3B, ABCC13, NEFMP1, OR10H3, KRTAP12-2, ASMT, DEFB118, ADAMTS20, MTND5P3, XKR9, RPS2P25, MTCYBP24, SSX1, NELL1, OR5I1, MTCO2P31,
ANKRD13C-DT, SPC25, TMPRSS11BNL, VWC2, AL354828.1, UGT2B24P, NPAP1P3, HDGFL1, OR5D14, RNASE9, HERC2P8, HERC2P5, LYPD4, RP11-266I3.1, MS4A18, RP11-461G12.2, RP11-126O22.8, DSPP, MTND6P12, ELOCP33, AC004953.1, PMCHL1, OR7E94P, OR7E24, MTND5P30,
CDC20B, GOLGA6A, MTND1P9, SLC9A4, VN1R68P, L2HGDH, FKBP4P8, OR10C1, PSPN, KIR2DL1, UGT3A1, CYP3A43, PANX3, MED15P9, DCX, RSL24D1P2, ASB11, MTCYBP15, LIN28B, CTC-539A10.7, MTND5P35, PABPC1L2B, AC009967.3, PRR23B, ADAM3A,
OR9G9, IGSF11, CICP17, PRSS59P, RP11-375A20.1, OR7E99P, PHB1P18, MMP20, TMEM182, RPS6P20, OR4H12P, UGT2A1, AC012513.4, CCER1, SPATA32, MTND1P22, RP11-543P15.1, AC105342.1, OR52J2P, ARMC10, PCYT1B, MTND4P30, UTS2B, RNF6P1, OR5B2,
GPR12, OR2N1P, HNRNPDLP2, OR6C5P, CNBD2, AKR1D1, RP11-809N15.3, PARP15, RP11-68D16.2, CDHR4, RP11-182E14.1, OPHN1, NPAP1P6, RP11-583F24.5, RP11-97C18.1, CYP8B1, OR51D1, GNRHR2, LPAL2, LRRTM1, C4orf36, RP11-365F18.3, CFAP54, RP11-681L4.2, HHLA2,
MTND5P12, AC062016.2, OR2J3, UNC5D, HRG, CFAP97D1, GSG1, MTND5P27, LRRIQ1, CYSLTR1, MAB21L3, OR4A18P, PACRGL, ANKRD30BP2, OR4C5, ANKRD30B, USP17L9P, PRR27, DAND5, HAMP, RP11-208P4.1, MTND5P19, MTND6P7, SV2C, PMCHL2,
IQCJ, ADGRG4, FAXC, RPL31P60, AC005176.2, ASTN2, RP11-346I3.2, RP11-688D15.2, MTCO2P9, OR4F13P, RIMS2, ELMOD1, RP11-153M7.3, TSBP1, ORC4, GLRA3, DCDC1, RP5-926E3.1, LGALS13, GS1-542M4.3, OR10Z1, GU182353.1, GYG2P1, AC074019.2, MTND4P1,
OR11A1, ATP8B5P, FSIP2, OR10K2, MTCO1P9, HSD3B2, SULT1B1, RP11-255B23.1, CCDC150, ZNF716, RP11-339B9.1, MTND2P15, PCSK5, BP-21201H5.1, RP11-365D23.4, DGKB, RP11-294C11.3, OR51H2P, BPIFA3, HHLA1, CLNK, TERB1, ACBD7, RP11-169L17.3, ARSH
